Transcription factor: ARID5A (AT-rich interaction domain 5A)
Species: Homo sapiens
Database: ChEA3 tissue library, other lower GI
Content: genes co-expressed with the factor in samples of this tissue

Co-expressed genes (300):
RRAS, CAVIN3, PPP1R14A, COX7A1, RABAC1, MAP1LC3A, IFI27L2, CCS, EMP3, DRAP1, CUEDC2, IFITM2, S100A13, IFITM1, RPS12, PDE4A, SELENOM, FXYD1, C12orf57, HCFC1R1, PALM, A1BG, FAM89B, ADISSP, RNH1,
RAMP1, TSPAN4, VKORC1, BRF2, RARRES2, NTMT1, RPS15A, COXFA4L2, ARFRP1, DDAH2, RAB3IL1, JOSD2, PEMT, CCDC85B, BAD, PSMB6, AP2A1, TGFB1I1, PRAF2, YIF1A, UBXN1, LINC02572, COX6C, RBP1, PIN1,
APBB1, SNX21, RAB24, RPL18, AIP, RAB34, RHOC, USE1, DCTN3, PDLIM4, ARL2, HSD17B10, CCDC28B, ZNF385A, SNHG32, ISG15, RNASEH2C, EIF3G, GYPC, MPG, PLTP, TRIP6, ERCC1, TADA3, WDR83OS,
TOP1MT, EVA1B, ARF5, URM1, IFITM3, UBXN6, STING1, CLPP, RPS5, VAMP5, GPR137, P3H4, CCDC124, GET3, SEC61B, SAMD11, SSR2, STOML2, AC012314.1, AC012314.2, AC012314.3, AC012314.4, AC012314.5, AC012314.6, RP11-231P20.6,
INAFM1, SSBP4, DTX1, FLYWCH2, TIMP1, FIS1, TIMM13, GPX7, CZIB, OSBPL5, AP2S1, SERPINF1, SNRPD2, PDLIM2, DGCR6L, SNX17, RPS8, RPL10, POLR2F, CAMK1, RPL29, SNAPC2, TMEM256-PLSCR3, TMED1, COMMD6,
DNAJC4, REX1BD, PFDN5, EEF1D, UQCRH, TCEAL3, COPS6, NHP2, PLAC9, MRPL4, SGF29, SHFL, TXN2, TBCB, MAP7D3, MCRIP1, RELA, MLST8, USP11, ASMTL, STX10, TSSC4, PLOD3, GPS1, S100A16,
MZT2B, F10, FAU, HOMER3, NDUFB2, LIMD2, IGFBP2, CUTA, UQCC2, NDUFS7, RPS29, PPP5C, UBL7, RPS17, RPLP2, PARK7, BEX3, HARS1, SLC2A8, AKR1B1, MRPL21, EIF3K, RNASEK, NDUFS6, B3GAT3,
MRPS18B, POLR2E, VEGFB, RND2, APOC1, MAD2L2, S1PR2, RPS13, NAXE, FIBP, BCKDK, SYNGR1, NOSIP, HAAO, YIPF3, NDUFAF3, RPL37, CHID1, NDUFB7, ELOB, RPL18A, FKBP11, PRMT1, DDX49, DNTTIP1,
HYI, LY6E, PTN, RPS9, TRAPPC1, PSME1, MRPL11, LDOC1, SAP30BP, NUBP2, CCR10, RPS23, RPS28, OXA1L, HSPB1, PKN1, TIMM44, C1QTNF1, DPM2, POLR2L, CMTM3, RBM42, TPRA1, SELENOW, COPS9,
BANF1, EMD, R3HCC1, B4GALT7, COMMD1, NTHL1, OAZ2, RPL36, CDC42EP2, ANKRD13B, NDUFA11, SLC19A1, ISOC2, TCEA2, BBLN, TMEM9, ATP5PO, SLC25A6, NSMCE1, SIVA1, LMF2, ATP1B2, ISLR, AKT1S1, COX4I2,
PNKD, NDUFA6, MAP1S, PHPT1, SF3A2, CNPY4, ABHD14A, CREB3, SGTA, GALK1, UROD, MICOS13, RP11-196G11.1, PSMB7, CXXC5, ACD, AC027612.6, RPS14, STMN3, NRM, GPX4, NDN, SUPT4H1, PKIG, GNL1,
MYG1, SLC66A2, NDUFB8, S100A6, METTL26, RPS15, PPP1R14B, PSMD9, TMUB2, RNF7, OTUB1, NAT14, PSMB10, SEC11A, NDUFB11, CHCHD10, SIX5, RTL8A, NME3, ATP6V1F, SORBS3, RHOG, FAM32A, CLEC11A, METRN
